# dat1

Organism: Homo sapiens
Source: Harmonizome dataset GeneRIF Biological Term Annotations
Set type: biological term
Association: gene-biological term associations from literature-supported statements describing functions of genes
Measurement: association by literature curation

Genes (17):
AR, BDNF, CHRNA4, COMT, DBH, DRD1, DRD2, DRD3, DRD4, HEY1, HEY2, HEYL, HTR2A, MAOA, SLC6A3, SLC6A4, TPH1
